Transcription factor: ZNF652 (zinc finger protein 652)
Species: Homo sapiens
Database: ChEA3 tissue library, lymphatic
Content: genes co-expressed with the factor in samples of this tissue

Co-expressed genes (300):
TNRC6B, AGO3, SBNO1, PIKFYVE, ZBTB24, RC3H1, TMEM212, PHC3, CCDC125, FBXL4, SULT1B1, ZNF675, LCLAT1, ZNF552, USF3, EYS, CCDC186, KMT2C, CBL, POU2F1, SSH2, LATS1, DENND4A, ASH1L, ZNF445,
MYCBP2, GDAP2, ZC3HAV1, MED13, CEP350, GK5, ZNF471, EFCAB3, NPAT, FBXL20, BRWD3, GAPVD1, ZNF460, PRR14L, MTO1, FNIP1, ZNF430, AVL9, THAP6, JMJD1C, XRN1, LNPEP, FRYL, ZSCAN22, SETX,
ANKRD44, ELK4, THAP5, AKAP9, HOOK3, NIPBL, KAT6A, KMT2E, KMT2A, TET2, ZNF518B, ZNF264, AAK1, INTS6, NHLRC2, PFKFB2, CLN5, C4orf36, NXNL2, ZNF782, ZNF850, PHF3, TSGA10, ZNF350, FRK,
RAB3IP, BPTF, SFT2D2, SHPRH, GNRHR2, SRD5A1, FAM117B, PHF21A, ZNF611, CCDC30, RREB1, ZNF571, UTY, ZBED6, INO80D, SCAPER, BRD10, SNX27, CHD2, PRRC2C, LNPK, MAP3K2, FOXK1, ALG11, VPS13B,
BIRC6, ZNF562, ZNF106, PATJ, LNX2, BICRAL, ATAD2B, BRWD1, ZNF568, SPECC1, UBE2W, IRGQ, KANSL1, BBX, MAML2, KIAA1328, ZNF429, ARID2, KDM5A, PARD6B, ZNF585B, KDM4C, MIGA1, WDPCP, SLC12A6,
MCF2L2, ZNF788P, DMXL1, FAM228B, CAMK1D, ZNF121, COG5, RAD54L2, MKLN1, TRIP11, RALGAPA1, HTN1, ZNF470, GSTO2, CHD9, LCN15, KIF3A, AFF1, GOLGB1, MYO9A, SETD2, POU5F2, MBD5, PIAS1, RSF1,
HEATR5B, C12orf76, ASXL2, NPAP1, TCP11L2, USP34, ZNF37A, EMSY, RP11-648O15.1, OLA1P3, HNRNPA1P54, EP300, XRRA1, SLC16A7, MCM9, AC008072.1, ZNF708, DDX6, RNF169, BTBD7, RO60, ASB18, RP11-307A17.2, UBXN2B, DIP2B,
LHFPL5, RP5-1100E15.4, RNF111, MLANA, SLC26A8, ORC4, PATE4, NOPCHAP1, RIPOR2, MTF1, ATP9B, CNOT1, ADAMTSL3, PHACTR1, AKAP10, ZNF506, ANKRD12, ZNF148, ALMS1, EXPH5, CDKL5, REL, RPRD2, PLEKHD1, PGBD4,
NR2C2, ZNF233, SLC30A6, RPAP2, LMOD3, TMEM213, RP11-169L17.3, VPS13C, GYG2P1, TUT4, ZNF236, HELZ, ARID4B, ZNF407, SFXN2, RP11-453N18.1, VPS13D, DOCK8-AS1, ZNF736, UBN2, SIN3A, TBC1D5, SOS2, CYSLTR1, ATF7IP,
HIPK2, OSBPL8, BDP1, ZNF814, ZNF217, ARID1B, PSEN1, BKGD, ZNF484, HELB, TMEM154, ZNF8, MIPOL1, PCDHA4, RP11-226E21.4, RP11-568G11.4, HTN3, MGA, PDE6A, NSD1, RP5-1000K24.2, ST8SIA4, WIPF2, ZBTB20, KCNV1,
RP11-111M22.2, RNF24, KPNA5, HIVEP1, REV3L, ZNF557, SPG11, LRRTM4, MORC4, PCBD2, ZMYM2, ZNF808, ZNF554, IGF1R, RABGAP1L, MRPL37P1, ZNF280C, HERC3, ZNF451, ZNF440, RP1-76C18.1, SAR1B, SMG1, CCDC7, ZNF292,
FBXW2, GPR157, UNC80, DELEC1, RASEF, L2HGDH, SMAD2, IL10RB, WDFY2, SMCHD1, PAG1, LCOR, RFX7, ZNF431, SMG1P4, DOCK11, ZNF43, ZNF483, JARID2, AREL1, KIAA0232, CYB5R5, CCDC141, CRLF3, ZNF665
